Organism: Nakaseomyces glabratus CBS 138
Source: Candida Genome Database phenotype annotations

Genes whose perturbation gives this phenotype (5):
- CNA1: null, haploid, classical genetics PMID:22690377
- CNB1 (calcineurin regulatory subunit B): null, haploid, classical genetics PMID:22690377
- KEX2 (kexin KEX2): null, haploid, classical genetics, lower temperature, reduced growth at pH below 3.8 and above 6.8 PMID:11580846
- RCN1 (Rcn1p): null, haploid, classical genetics PMID:22690377
- TRK1 (Trk1p): null, haploid, classical genetics, pH 4 and 5 PMID:27058598

Phenotype: acid pH resistance: decreased
The level of resistance to acidic pH.
